# ETS1_MEL cell line_mm9_1

Organism: Mus musculus (genes given as human orthologs)
Source: Harmonizome dataset ENCODE Transcription Factor Binding Site Profiles
Set type: transcription factor binding site profile
Association: gene-transcription factor binding site profile associations by binding of transcription factor near transcription start site of gene in cell line
Measurement: transcription factor DNA-binding by ChIP-seq

Genes (1549):
CD276, ADAMTS3, NEURL1B, C6orf141, LSM2, EHD3, TWF2, ZBTB18, NRM, XRN2, SLC18A2, CIB1, ACHE, ANKRD36, SLFN14, CAMK2N2, ART3, MIR98, TRIAP1, LEFTY1, MAPK9, SLC67A1, KMT2A, SLC38A12, ATF3,
TFB1M, ARMC7, FBXW11, AFF3, SMIM5, LPCAT2, HERPUD2, LPIN1, HMGB2, PSMA4, CXCL5, RHD, HLA-G, RAB14, NAAA, BCL2L11, AKR1B1, TGIF2, CCDC77, CWC25, SLC25A43, CHPF, SERPINB9, ABCC6, NUDT2,
EPG5, TMEM217, GAR1, DUSP28, CEP55, ARHGDIB, SLC48A1, PLET1, INTS6L, MRPL52, S1PR1, SPN, UPF3B, NWD1, TUBA1C, STIM1, HYCC1, SLC35E2A, TMEM144, TANGO2, NDUFAF7, EGR3, ZSWIM8, MAT2B, CEP350,
ZFAND3, USP32, TOP2B, IRF2, DLL4, PTPN2, SREBF2, YIPF4, YPEL5, HACD4, GNPTAB, RIIAD1, PARP12, APBB3, TAPBP, SH3BGRL, GPBP1, RPL35, UTY, SPIRE1, TRIM6-TRIM34, CUEDC1, KDM5B, SLC2A1, CCDC186,
RPP25, CDC42EP4, TOR1AIP1, RARS1, TPM4, CLCA4, SCAMP4, NPRL3, FGD3, CLTC, ARAP3, PKD1L2, ZWINT, SNX32, REL, CPAP, ITGB3, PTPRS, CNOT8, DOCK9, STC2, ITGB2, TRIB3, TXNIP, AREL1,
PRIMPOL, CASK, USO1, SMIM13, NUDT18, PRDM10, SETD7, SLC7A5, LIG4, RASA3, POLR3G, FUT1, TRIM10, PTPN7, NDUFA1, SELPLG, FTH1, SOCS5, LGALS4, CEP70, LRRC39, UCP2, ZMAT1, NRAP, DUS3L,
NDRG1, LETM2, NINJ1, WSB2, KSR1, CFAP52, PKD1L3, WDR44, NUP58, PLAA, ERV3-1, SORD, NIBAN1, SLC9A9, UBL5, HDAC5, DPH3, SERF2, ZFP62, MZT1, ATP6V1E1, OR6K2, ARL8A, TSPAN5, ADD1,
TP53INP2, SRGN, GPR82, HSP90AB1, LRP10, PLEKHA6, OAS3, TLNRD1, EIF2AK1, MYCBP2, UTP14A, ABHD13, IGF1R, UXT, ATG2A, NKIRAS2, XKR9, DBT, MST1R, CD274, ZNF385A, TAB3, CCR1, RELB, EMC9,
ANXA2, NAA15, TEX2, NR1D1, MXI1, PLPP1, METTL6, CTNS, MIR212, FAM78A, WDR83, TBCC, SEPTIN8, SLC35G3, MAFA, DNAJA4, TTC17, ZCWPW1, CLN8, SLC7A1, CCDC87, WARS2, PTK2B, PDK1, IFRD2,
AKIRIN1, NXN, AKAP8L, POLDIP3, CHURC1, FHIP1B, PIKFYVE, ZNF341, RPL15, CASP3, FADS3, ABCF1, XRN1, MYLIP, KMT2E, TSC22D4, ARTN, TCP11L1, SETDB2, BRD2, PPARD, FGF21, CYP17A1, WASHC1, RHOA,
IRF2BPL, PIM1, PMAIP1, CRK, NMRK1, RNF123, MST1, ME2, OTUD7B, DCAF11, ZDHHC9, TSC22D3, CMTR1, PLA2G6, FBXO34, SELENOS, UBE2W, FLNA, SLC25A51, PHF13, GATC, PLXNA1, GNA13, CD226, SLC43A2,
CCDC9B, OSM, SERINC3, MTMR14, CAAP1, C6orf62, MPP1, MS4A2, SIMC1, PARVB, MEPCE, PHETA2, ELL2, EPS15L1, HMOX1, ACP5, OSBPL2, KBTBD7, TP53INP1, KIF3B, ISG15, AP2A1, GFAP, ADAMTS10, FOSB,
SRR, PPP1R10, BLOC1S5, ADPGK, PLCL2, EARS2, CBX8, HMG20B, PLSCR2, MRPL16, PLIN3, FAM117A, MICB, RNF186, STK40, TSPAN32, PRSS50, SLC2A5, JUNB, KIF21B, ART4, TACC1, NEU1, ABCB4, NIBAN2,
SFT2D1, CAMK1D, TAP1, DOCK8, GTPBP6, CREG1, CCDC141, ZBTB7A, PPM1K, SPIRE2, USP14, RPP38, CENPP, MAP3K1, AVPI1, KDM5A, ZNF655, NUDT19, ZNF609, NSMAF, FCER1A, SUV39H2, SLC16A6, P2RX7, VAPA,
HEMGN, ILRUN, TFE3, ADM2, ELOVL5, CAND2, SRSF7, IKBKG, AFTPH, MLLT3, XPO6, GTPBP2, MPZL2, TRIM39, PIGQ, SLC12A4, DNAJC1, TIFA, DISP2, SIAE, PJA2, RABGGTA, DDOST, FLT3LG, SPTY2D1,
NEAT1, SPI1, NAA30, NATD1, ERN1, TAGLN2, PLCB4, POLR1H, ARRB1, TASL, PES1, CHD1, ZNF282, PRDX2, ZNF335, ACKR1, MBLAC2, RIMOC1, ESRRA, MAP3K11, ZFYVE1, SEPTIN1, PACSIN1, ARPC2, CLEC10A,
FANCE, DKKL1, ERF, BLVRB, KLC4, DEGS1, TIGIT, CSRP1, NXPE3, ADO, PCNX3, B4GALNT2, RCSD1, NHERF1, NXPE4, RAB11FIP1, GLO1, ST7, SEC14L2, PLAGL2, STAT5B, AK8, GRIPAP1, PTPRJ, SMIM3,
TMT1A, CCND2, YWHAH, MYH10, EEF2, PGS1, SRRD, PIK3R1, SLC4A1, SESN2, ACAT2, LRRC75A, GBP3, MINDY2, VCL, TAF4, RHOB, ZCCHC2, MAP3K20, ERLN, ZBTB5, PLEKHO2, DLEU2, TMEM198, MIR22HG,
TCEANC, CLHC1, CD180, PSMF1, RNGTT, BNIP3L, E4F1, RHBDF2, SHFL, NAGA, GAPT, CDH24, SLC25A33, UBLCP1, ANKRD55, TMEM14C, IRF9, GATA1, HMG20A, CTSE, UBA7, FBXW4, GDPGP1, PPP1R15A, TRIM5,
SMARCA2, ARL4A, ABHD11, AHSA2P, CDR2, TMEM164, GLA, C1GALT1, PLN, SARS1, GOLGA5, ALG9, GSR, KCNK6, APPL2, KLHL24, SNX9, WHAMM, PPAN, USP36, ATP8A1, FOS, PPP1R35, ABCB6, RNF166,
LCT, ATP2B4, BMF, CKS2, BABAM2, UGCG, OGFR, PPP2CA, TTC7A, ZFP1, SGF29, NCKIPSD, TDRD9, SLC45A3, BLTP2, NAA80, USP25, UBC, PSMB1, MSL1, GRM4, CD82, DAAM1, SLC22A8, CCDC63,
UBE2L6, RARA, DHRS7, GSN, CDK11B, C15orf62, TTI2, RAI1, AGFG2, FAM50A, CYSLTR1, PSKH1, EPOR, TMEM120B, NACA, FOXN2, ZNF106, TUT4, TEDC2, NAV1, CYP4F3, UBE2H, OAF, IFT20, SLC7A11,
TCN2, CLIC1, NUCB1, MRGPRE, LGALS3BP, NDST2, CCS, TFR2, MTFR1, IRGQ, CENPH, CRISP1, THRA, METRNL, RABGEF1, GRK5, LIMD2, DUSP16, FBXO31, DUSP10, MIR9-2, FBXO11, ACTR2, TCTA, LY6G5B,
CIMAP1C, STX1A, RAB5A, SGSH, BTNL10P, NUCKS1, MEF2A, LEPROT, SENP2, ZNF784, SCARNA13, LYN, ZNF275, WWP2, S1PR2, MRPL2, WHR1, GUK1, OGFRL1, RING1, AGO1, MVB12B, POLR1HASP, KLHL6, GCLM,
EML3, CAPN7, ICMT, MOB3C, RNASEH2A, SH3GL1, SHPK, F2R, PHGDH, TBC1D24, EPB41, BAK1, UQCRQ, RTF2, GTF2B, ZC3HAV1, LAMC1, CYREN, KANSL1L, CD99L2, MBNL2, SELENBP1, STAB2, MCM7, AMER1,
ABCG4, MYNN, E2F1, NINL, SLFN5, RGL2, MYL12A, GFOD1, FERMT3, ITGB7, PEX1, RBKS, IMPACT, MAP1LC3A, CXXC1, ADAM10, COX6A2, MAFG, CHAC2, TDRP, EHD4, HINT3, ICAM5, COQ7, TTPAL,
SCMH1, VAT1, MEA1, TBL1X, RPS4X, WDR25, ATP6V0D1, TNFAIP2, ANKRD33B, ERBIN, BCL2L13, USP19, SHLD1, CRLF2, VPS37B, CDK20, FKBP1A, KAT6A, TTC39A, KEL, HAUS4, SFXN3, PPIF, NOCT, VMO1,
TMEM50B, PEAK1, AFF1, SLC17A4, SPTA1, DBX2, LCP2, DOCK7, IRGM, TMEM40, ARIH1, SIRT1, UBALD2, SLC35A4, FSCB, RGS1, GRM6, NMI, TMEM140, USP22, GPX1, RBM3, OCRL, SNX12, PDGFB,
GPATCH2L, OXSR1, NR1D2, DDIT3, CTDNEP1, SLC6A9, TBC1D22B, C1orf54, EAF1, DENND4A, VWA5A, AMD1, WEE1, TBP, ZBTB12, CCR3, DSTN, NRIP1, BIRC2, BRAF, MAST1, FEZ2, IGFBP6, CALR, LNPEP,
PSMB9, MOSPD1, HACD3, KLF11, SAPCD1, HLA-E, MLLT1, PARP16, SP140, ZDHHC13, FGF11, STX4, DBP, AMD1P2, RRP1, GAB3, PACC1, PIP4P1, CTSO, ANGPTL4, SLC29A1, PTPRC, ATP13A3, PTPN13, NRGN,
HEXIM2, DEPDC1B, KCTD21, C1orf52, ORMDL3, MFSD2B, CREBRF, ING5, NAMPT, DMWD, PSME4, TFIP11, SCD5, SIK3, UBFD1, RAPGEF6, CENPA, TMEM86A, DNAJB2, LEKR1, TMOD1, MGST3, LRRC8C, ZNF219, PPP1R14A,
ZSCAN10, ANXA5, KLF6, ARL6IP5, SLC25A36, TMEM95, N4BP2L1, TARS1, PRKCE, PITPNC1, WARS1, SPINK4, FBXL12, GID8, EHF, ADCY6, BLOC1S2, TCP11L2, CCND3, SMG6, CHST11, TAF12, KCTD11, SDE2, SLC22A3,
WDFY2, CRLF3, F2, RAC2, TLK1, KLHL12, XBP1, MCPH1, PNRC1, IDNK, ELMO3, DAXX, NKIRAS1, RBM43, RMDN3, MBNL1, OXCT1, COQ5, SAMD9L, C1orf162, IFI27L1, ROM1, AP4M1, TPT1, IBA57,
GYPC, CATSPERD, NEDD4, GTF3C6, ACTRT3, PLEKHA2, LRRC1, FTL, PLGRKT, ALS2, IFNGR2, GDF9, XPNPEP1, PTBP3, ARL5C, HK2, COLEC11, MANBA, PI16, PPT2, NFE2L2, TICAM1, KDM2B, AMDHD1, AP3M2,
CPOX, TNFAIP1, NMT2, EGR2, DGAT1, MPC1, PKD2L2, INKA1, RBCK1, PARP4, SLC17A5, YPEL3, CHFR, PANK2, NIN, AOX1, MARK2, ZSWIM6, POFUT1, ACOT2, PTP4A1, TM9SF2, RFX5, PPP1R37, ADSS1,
TALDO1, MICOS10, MIR132, NOP53, HIVEP1, ATP2A3, ZNF205, FBXL18, WDR81, IL1R1, TNPO1, LAPTM5, JUND, CCRL2, CISH, PRDX3, IL3RA, C16orf54, PF4, PDCD2, PPM1A, HIGD1A, RASGEF1C, FNIP1, MAN2B1,
HYOU1, ATRX, DIABLO, LONP1, LAPTM4A, KCNQ1, IDUA, TAP2, STX11, CNOT6L, TAFAZZIN, MBD6, CPA3, RAB5C, IFT172, BTBD9, ATP1B2, ARL4D, SESN3, ATP2C1, KIF24, FBXO36, CLCA1, DCAF7, UBE2F,
PSMB8, PDHB, YBX3, ISG20, SMAD5, IBTK, CNOT10, DDAH2, HIF3A, GNAI3, PSME2, RPS27A, SCRT1, STOML2, PDP2, MED13, ST3GAL5, EAPP, SKIL, KLF1, XAF1, PHF10, GEMIN8, MTMR12, CLEC4E,
DXO, ARNT, B3GNT2, GCC1, TOR1AIP2, MRPS23, MIER3, AFF4, MOV10, MRPL38, PKD1, NEIL1, ARID5A, CD3G, WDR27, ADAM30, PSAT1, MSN, PLK3, RPL41, PC, TACO1, ATP6V0A1, RSAD2, TBL3,
ZNF667, C19orf38, KGD4, PRP4K, NFKBIL1, KLHDC3, AIF1, CDKL4, USP15, TMEM123, IDH1, PSMA5, ATP6V1G2, ANXA7, SLC30A5, RHAG, OPTC, PARP10, B3GNT3, SLC38A5, RANBP2, HADH, ASIC4, RELA, INAFM1,
ARHGAP25, TMEM38B, SMPD1, PKN2, ARMCX3, REPS2, LARP1, ARHGEF40, HLA-DMA, NFKBIA, SPA17, WDTC1, CBS, AKNA, KLF3, RND2, C11orf91, TBC1D31, ADNP, KLHL21, TRIM56, LYL1, PITHD1, KLHL22, ZNF622,
MRPL1, GPR174, CST3, H1-8, TATDN2, IL4, FRAT2, CD151, PRKAB1, RPGRIP1L, CYP4X1, RNU11, SLC26A1, C21orf91, DCLRE1C, TREML1, BORA, CLIC4, ILF3, DSC2, SLC52A3, PIK3CB, ATP6V0E1, BCAT2, PREB,
CPT1A, HERC6, ISCA1, RAB10, PTPRA, SLC22A4, SHB, TRIM65, HIF1A, LGALS1, TREML2, MSANTD2, KDM1A, SRSF1, WDR37, EGLN2, SH3GLB1, ABCC5, DUSP12, TEF, MGAT4B, ZFP36L2, MIR142, ITPR3, HACE1,
NRROS, EFS, UBP1, RIPPLY1, MSH5, SYVN1, MAN2A1, PIF1, SUSD6, SGIP1, TGIF1, SP4, LY6G6F, ANKRD61, APH1A, ST3GAL1, LAMTOR4, MAFF, BCL7C, FLOT1, VARS1, HAVCR2, PMVK, SIK1, RALGAPA1,
SACK1D, TFG, KMT2C, DAPP1, NDFIP1, B2M, NCAPG2, HPS4, TOM1L1, FBXO3, FAM53A, ATAT1, REXO2, ST3GAL2, CAB39L, SYAP1, ZRSR2P1, OXNAD1, E2F3, SLC46A3, ZNF605, TMC8, NSUN4, RNASE6, ZNRF3,
RGS18, TPP1, BBS5, PDE4A, OR4E2, IFI35, SYF2, MR1, STXBP1, DR1, KCTD20, MSI2, TNIP3, ADAMTS6, PTPRCAP, PTPRVP, RASSF1, SCARB2, IL1B, ERAP1, OSER1, FAM156A, ABCC4, SHKBP1, BACH1,
STX8, TNIK, YTHDF3, CDKN1B, CITED4, HNRNPLL, FCF1, XPO7, MTA3, MOAP1, SNRPC, VPS11, FAM3A, DENND6A, EXOC7, SAMSN1, USF1, FLI1, ITGA5, HMBS, JADE1, BTK, ECT2, ARHGAP45, MIR219A1,
HECA, ZFP36, AZIN1, SPTSSA, C6orf120, PRR13, RFC2, KLF10, SOS2, BSDC1, WAPL, SLC22A15, KLHL15, KAT2B, TRIM8, STAT3, ELP5, ADAT3, LYSET, USP9X, PLEKHA4, ZFYVE27, LRRC8D, CTH, EZR,
PICALM, C3AR1, FAM25C, CSK, DDIT4, GPR132, GMEB1, FAM169A, LITAF, UBE2O, CLCN3, REM2, UBA3, KIF23, ZNF761, MBD2, LY96, SEC14L1, PLEK, GYPA, UNC93B1, SMIM14, UBE2I, RFESD, JMY,
ARSG, ICAM4, HYAL3, IFITM2, DDX3Y, ATF1, UQCC5, FOXO3, DUSP1, KDM2A, UBE2B, SELENOK, BLOC1S4, GSE1, SOFU1, NAT9, DCK, ENPP5, ZNF740, TENT5A, MRGBP, PTOV1, FGF2, STEEP1, GNAT2,
PDCD4, ACSL4, UBXN4, HLA-A, KLHL8, MIOS, KCTD9, ASB1, DDX24, PRR3, LRRC2, WAS, WNK4, ZBTB37, LGMN, DIAPH3, LGALS8, DOCK10, RDM1, GUSB, ITPK1, UAP1, SLC46A1, SPAG9, GAL3ST2,
CD3D, ADGRE5, ATL2, LGALS9, ABHD16A, DNASE2, DUSP8, BHLHE40, IL9R, TMPPE, DCAF1, DOK2, BBLN, TNF, IER3, C12orf57, GNPNAT1, MEIG1, DNAJA2, CNR2, C1orf21, MEF2D, TBC1D15, NAALADL1, SLC25A53,
EVI5, MSH6, SIX5, FBXL17, PRELID2, HSD17B11, TXK, SLC25A21, GUCD1, ZFX, ENTREP3, STAT1, CYTH4, ANKRD44, ICAM2, MFSD6, FTO, HBG2, ALDOA, BLTP3A, TMEM219, SEC11C, SELENOI, WDR43, ATP7A,
CBL, LST1, TMEM71, ARID1B, CCNT1, GBP7, RYBP, CALM2, MILR1, FAM117B, NAPA, TNFRSF14, CDCA2, ZFP69, RAB11B, TRERF1, SS18L2, TIPARP, CD74, ERO1A, SLC16A10, ATP6V0C, GFPT1, AQP9, SLC40A1,
TIPRL, P2RY14, NUPR1, MIR762, SUCNR1, CTU2, UBE4A, TINF2, TMC6, SLC26A11, GRAP2, RCHY1, DTYMK, INO80C, PLEKHG3, SRP14, PDCD1LG2, MICU2, SPNS3, EIF4EBP1, MAP3K14, CMTM6, PER1, RNU12, DUSP3,
B9D2, RPE, THEM6, MECR, TNRC6C, MED14, ZBTB21, PAK6, PIK3R6, TAF7, DNASE1L1, SECISBP2L, PARL, MICALL2, A3GALT2, SH2D4B, FN3K, JDP2, CAT, REC8, MGAT1, TMEM64, APOBEC1, HNRNPH2, CYP4B1,
ARID1A, RMC1, KLF13, UBE2V1, GADD45G, THAP6, TRAPPC9, SPRED2, EGR1, SPTB, RCN1, PGM2L1, TRIM16, PTPA, RSPH3, SLC11A2, SUV39H1, C6orf47, UNC13D, YPEL2, UPP1, MON1A, DHX16, SLC1A4, WBP2,
TBC1D25, BID, UBE2A, GRK2, DENND4B, HOMER1, TRIM26, WDR13, RNF31, POU2F1, GLB1, RAB4A, MMP27, SOCS1, CDR2L, CMAS, TRIP12, ANP32A, STK32A, ABI1, CD44, KIFC1, SYK, NOL8, MUS81,
HEXA, SLC10A3, RBM5, MBTPS2, CLK3, CTPS2, CAPZA2, DOCK11, MMD, DNAAF11, LONRF1, GCH1, ESYT2, ATF6, STAG2, COX6A1, MINPP1, RBM48, GTF2H2, CALML3, MTMR4, SLC12A6, UBB, TBL1XR1, IL6,
RBBP7, PKM, RAB40C, GNL1, GPR146, ARHGAP12, CCDC38, RIPK3, MAPK6, CAPG, PGPEP1, OSTF1, LZTS2, NDEL1, S100A10, DLX1, RAP1A, F8A1, IRS2, CDC42EP3, TFAP4, ACSS1, ITIH3, TRIM58, EHBP1L1,
ANGPT1, FUNDC2, AIFM1, HMGA1, VPS45, AMDHD2, TNKS, LPIN2, ASXL2, CMTM7, PAWR, NT5DC3, ITM2B, OR6P1, EPB42, PPP1R9B, SLC2A3, SLC30A10, SFMBT1, METTL3, RASAL1, ZFP36L1, SUPT3H, ITGA2B, RBP2,
U2SURP, FAM53B, CFLAR, MYO9B, NUB1, BTG2, LGALS7, MX2, PPOX, KLRA1P, AIRN, SLC34A3, N4BP2, BLTP1, DCAF5, TMOD3, ZEB2, WDFY1, EPRS1, GOLM1, TMX1, CEP120, PCK2, FRRS1
